Golgi disassembly (GO:0090166)
Mus musculus, miEAA, GO Annotations indirect mature

microRNAs (8):
mmu-miR-15a-5p mmu-miR-214-3p mmu-miR-3076-3p mmu-miR-331-3p mmu-miR-3475-3p mmu-miR-3971 mmu-miR-425-5p mmu-miR-761
